# Mammary Neoplasms, Experimental

Organism: Homo sapiens
Source: Harmonizome dataset CTD Gene-Disease Associations
Set type: disease
Association: gene-disease associations by manual literature curation
Measurement: association by literature curation

Genes (1467):
LNPEP, ENO1, CSHL1, MGP, ADCY5, XRCC3, RASA1, ACTN4, EZR, SNRPD3, EEF1A1, NCOA1, PGR, HNRNPAB, HNRNPA1, BASP1, TF, RAN, IGF1, EPCAM, SNCG, LIN7A, IL10, SOD2, STAT5A,
PEBP1, RPL6, RPL3, SCD, RB1, SELENOP, H3-3B, KRT5, GLYCAM1, G0S2, AURKA, DES, MPZL1, HMOX1, ATP5IF1, LSR, GH1, ACTB, MMP9, XIAP, AQP1, PKM, COL5A1, PTBP1, PIK3R1,
PDGFA, TKT, PSMA4, CCNH, CAPZB, PADI4, CASK, ANXA1, ANXA4, GATM, HRAS, EFEMP1, LPL, SPINT2, DBI, AFP, PRDX2, RBP1, RBP4, RCN1, RASGRF2, PHB1, MAP2K7, LGALS7, IL6ST,
FN1, OXT, KRT71, UBE2I, S100A6, BRCA1, INSIG1, PLK2, SPP1, ALCAM, TPM3, PRLR, PTGER1, TSC22D1, THRSP, VAMP8, YWHAZ, TNFSF10, FABP4, PGAM1, CNN3, EIF5A, NSMF, CDC42, PRL,
EPHX1, DDR1, HBA1, SCARB1, MDH2, XDH, PPARA, KITLG, ACTG1, EGFR, CDH1, TRPS1, SOX9, AGTR2, AGTR1, SRSF2, UCP2, ERBB2, GNAI2, GDA, RPS14, GGT1, TLE4, SLC25A10, CD44,
SGK1, S1PR1, CDK4, CDK6, MIF, RNPEP, ESR2, ESR1, SLC12A2, TUBB2B, PSME1, FURIN, CDS1, GSS, ID4, ID3, ID1, CSN2, CSN3, PTN, MRC2, GATA3, CCND1, MT-CO1, ACSL1,
TFF1, STMN1, DUSP6, STAT3, CDKN1A, PCNA, CASP3, FOS, MYC, CDK1, TP53, MKI67, JUN, RELA, CCNA2, PTGS2, CDK2, CDKN1B, BCL2L1, CYP1A2, BAX, CCNB1, CYP1A1, NQO1, TNF,
CASP8, CYP1B1, CCNE1, BCL2, NFKBIA, BAD, CTNNB1, NFKB1, AKT1, BIRC5, MGMT, IGFBP3, AR, VEGFA, IL6, TOP2A, FASLG, FAS, GADD45A, GJA1, BID, PPARG, CEBPB, FSHB, CASP9,
CAT, FASN, H2AX, PTEN, CYP3A4, BTG2, CYP2E1, IGFBP4, NOS2, NFE2L2, ACTA2, IGF1R, GSTP1, CDC20, ABCG2, PARP1, CCND2, MAPK8, HSPB1, MAPK3, EGR1, IL1B, POR, SP1, TGFB1,
MAPK1, RRM2, MMP2, CCND3, DDIT4, CYCS, IFNG, UBE2C, NR3C1, MAPK14, F3, COL1A1, IL1A, KLK3, ABCC2, HPRT1, ICAM1, DNMT1, IGFBP5, CCL2, DDIT3, HIF1A, CXCL12, CYP19A1, CD36,
IL2, APAF1, RARA, CEBPA, CLU, PTGS1, MTOR, BIRC2, EGF, ANXA3, TNC, IER3, CCN1, GCLC, MMP3, FOSL1, MDM2, MAP2K1, GSK3B, HSPA5, SLC2A1, TSC22D3, CASP2, HSPA9, TH,
SOCS3, CITED2, IL4, LHB, CXCL10, TNFRSF11B, STAT1, CDKN1C, THBS1, AKAP12, RAF1, KRAS, CHEK1, DCN, BIRC3, IGFBP6, SERPINE1, C3, CD14, CYP3A5, CFLAR, ALDH1A1, DUSP1, CXCL1, ATF3,
VCAM1, COL1A2, CCN2, TGFB2, EMP1, KLF4, CCL20, ADAMTS1, RGS2, MCM2, TIMP3, RAD51, BCL2A1, INSR, MCL1, CSF1, NR1I3, TERT, CCNG1, ALB, MTHFD2, TNFRSF1A, PTGES, TIMP2, FOXO3,
IRS1, FADD, CCNB2, GADD45G, KLF6, S100A9, MPO, CREBBP, GPX3, PRKCD, GSTM1, GSR, TNFSF9, LGALS3, BAK1, SULT1A1, GDF15, EIF4EBP1, PLAU, LMNB1, CYP2C9, HMGB2, GSN, CEBPD, FOXO1,
CALR, ABCC1, TYMS, DLX5, CCL5, NR4A1, CXCR4, EMP3, CXCL8, CA2, NR1I2, E2F1, MCM6, SREBF1, HSPE1, CKS2, IRS2, ATF4, ID2, ATM, MBP, INHBA, SERPINH1, APOB, VCAN,
BUB1, TAGLN, TK1, BCL2L11, ABCB11, CSF2, CD38, FKBP5, WAS, CYP4B1, PTX3, BMP2, MDK, RPS6KB1, SOD1, LTBR, CDKN2A, UGT1A1, NRIP1, RAD51AP1, SERPINB2, COL3A1, APP, GBP2, PLAT,
KLF9, ME1, SFRP2, VDR, MYB, CYP17A1, BAG1, VIM, RSAD2, LIF, HSD11B1, MMP16, TGFBR2, ARG1, IKBKB, S100P, ADD3, OGG1, LDHA, CENPF, GLUL, CDC25C, CASP6, RXRA, PLA2G2A,
STC2, ITGB1, CTSB, LCN2, IGFBP1, NAMPT, DCT, QSOX1, HMGCS1, EDN1, RUNX1, LDLR, GJB2, ANXA2, THRA, HSPA2, DKK1, CAV1, CEBPG, PLOD2, COL6A3, TGFA, GSTT1, PMAIP1, IL1R2,
AURKB, PRODH, CASP7, BIK, NUSAP1, DNMT3A, MCM3, FAM107A, CTSD, SQSTM1, BDNF, WNT5A, EZH2, IGF2, TXNIP, KRT8, TPM1, HSP90AA1, ALDH3A1, WNT4, NEK2, FDFT1, CSRP3, ATP1B1, FABP3,
MCM5, CP, AHR, KRT19, BUB1B, CLDN4, PROM1, ABCB1, EDNRB, ABCC3, CTSH, SPARC, NREP, KIF20A, NOS3, PLK1, MAF, GHR, FGF2, RPS6, IGFBP2, AREG, SESN1, TFRC, MT1A,
CRYAB, NEDD9, CST3, HNF4A, MT2A, TXNRD1, LEP, BTG1, HSPD1, KDR, ELK1, TNFAIP3, TNFSF11, RUNX2, COMT, FBXO32, S100A8, LPAR1, TIMP1, DLC1, ODC1, MAP3K1, DNAJB9, SMAD3, GPX2,
POSTN, PRKCA, RHOU, RHOA, PTK2, BBC3, HPGD, TAT, RAC1, DIO2, ITGA2, PTHLH, TMPO, CD68, AGT, CDH2, ZFP36, HSPA1A, ERBB4, EP300, BCL3, SERPINE2, TFPI, TGM2, IDI1,
PTTG1, SLC7A11, MMP1, GSTT2, ASNS, SLC6A3, LDHB, ALAS1, JUNB, ANGPTL4, GSTO1, KLF10, SRXN1, TNFRSF10B, MCM4, HOXA10, MGST1, PDK1, CDKN2C, TP53I3, ECI1, MAPK9, SLC7A5, PPP1R15A, IL1R1,
SLC2A2, IL1RN, SLC2A4, CNN1, SORL1, SLC3A2, IRF1, FEN1, GSTA2, PIM1, HOXA1, RGS10, LY6E, TPI1, TPD52L1, USP18, SMC4, RRM2B, VLDLR, ITGA5, TAP1, SLC22A5, CXCL5, NFKBIZ, CDH11,
OLFML3, LHCGR, ZBTB16, NUPR1, HBEGF, HHIP, DHRS3, ESRRA, CAPN9, FBN1, XBP1, COL18A1, SFN, BMP7, ATP2A2, PLK4, ELF3, HDAC1, PBK, STAR, CREM, IL4R, ORM1, PTGDS, DEPP1,
SPAG5, CLDN3, CDC6, PKP2, HSD11B2, EPO, KIF2C, WARS1, TSKU, SULF1, TRIB2, ADM, DFFA, UHRF1, FADS1, PECAM1, PCK2, SLC1A1, CREB1, ANXA5, HMGA2, TSC2, CHUK, XRCC1, SELENBP1,
HSPA8, GPX1, HSD17B2, AKT2, CD9, CAPN2, AKR1C3, MAP2K2, CD55, ACAA2, GAPDH, RHOB, GAS6, CYB5A, CYP7A1, RASGRP1, FSCN1, CD4, RUNX3, NELL2, HIPK2, KRT17, S100G, ITGB2, F2R,
MMP14, NRG1, BGLAP, SLC2A3, IL33R, ITGAM, CSF3, RFC3, MAP2K3, ITGA3, COL4A1, CCL3, HMGCS2, AQP3, CASP12, IL24, SESN2, MUC1, CLDN1, CTSL, OAT, SPSB1, CLDN5, GRN, GPD2,
LIFR, CRISPLD2, ECH1, EIF1, PTGER3, GSTA4, GCLM, PSAT1, NPM1, STOM, EGR2, AGR2, ETV5, CENPA, CEACAM1, BRCA2, MAOA, HSP90B1, TJP1, ALPL, FHL2, FHL1, ATP5F1B, RARB, NIBAN1,
FABP5, MYH7, CISH, EGR3, SDC2, LAMC2, ADRB2, NCF1, WFDC2, EIF4G1, CDKN2B, SIRT1, DHCR24, FAM13A, PAK1, ZEB1, TNFRSF10A, UNG, RND3, IL12A, MCM7, RPSA, RAMP1, GFRA1, TGFB3,
PITPNC1, SLIT3, TRIB3, ENC1, HSPH1, PER1, NRF1, HGF, TDO2, SOX2, SRC, PLA2G4A, GSTA3, KLF2, ISG15, DEK, SMAD2, ENPP2, CKB, IFITM1, GSTA1, GNMT, MAD2L1, ELOVL6, NEXN,
IGFBP7, MELK, RGS4, ERCC1, MET, NFKB2, ATF2, LITAF, CHAC1, SOX4, ALDOA, GRB10, ACKR3, CAPG, KRT18, APEX1, HSPB8, CXCL3, EFNA1, GTSE1, MT1G, RBBP4, IFRD1, ARG2, STIP1,
UGCG, PDIA4, ABLIM1, F13A1, NRP1, LGALS1, PROCR, LMCD1, LUM, CFB, BCL6, SMAD7, RAD54L, TNFRSF11A, ROCK1, SHH, G6PD, ANLN, MYH10, SLC40A1, KEAP1, NOTCH1, TXN, EEF2, MAP1LC3B,
NCOA3, CRABP2, CYP27B1, CYP2B6, BSCL2, ECM1, MME, MT1X, EIF4E, TNFRSF12A, SERPINA3, CDT1, ANGPT1, PTPRC, FMO5, ABCC5, HLA-F, NID2, HSD3B1, CXCL2, HMGCR, CKS1B, ACADVL, ACADL, C1QA,
ABL1, PLPP3, DUSP5, FLT1, ACOX1, MPZL2, EVI2A, ADCY7, PDIA3, SEMA3C, ABCC4, SCD5, BMAL1, PAPSS2, ADH1A, TFPI2, INHBB, CTH, KIT, MFGE8, ZFP36L1, SOD3, FGFR2, RBBP8, GFI1,
HSPA1B, CYP2C8, COL11A1, CXCL14, HP, P4HB, IDH1, HADH, SQLE, EIF3A, EIF4G2, GDF10, COL6A1, APOD, MAPK10, TNFRSF9, MYBL2, MARCKS, MMP12, CCL7, ARPC1B, ST3GAL1, ST3GAL5, MSH2, PRNP,
ABCA1, SLC44A4, JCHAIN, ATF5, ACADS, PER3, CXCL9, RET, PPIA, MAT2A, GPD1, DBP, TM4SF1, APLP2, CD24, CNN2, ITGB4, PPP1R3C, ANPEP, IFIT3, CALCA, LEF1, TTK, PDGFRB, INS,
SORBS1, RFC5, ITGAV, CDO1, BLVRB, EXO1, CTNND2, MAPT, NDRG2, CHI3L1, ARL6IP5, KCNJ8, APLN, SLC1A5, ACLY, ATP1A1, HELLS, SLC2A5, EPHA4, SPON1, MRC1, GPT, SLC31A1, ACSL3, PENK,
PRKCB, SIRPA, SLCO2A1, BDH1, GNRHR, FILIP1L, NFE2L3, DAD1, GAD1, BHLHE40, SLC1A2, SERPINB5, PDLIM7, PIGA, IRF9, ITGA6, CGB3, KIF23, AOX1, EPHX2, RPA3, BCAT2, CFD, MYCN, FGF7,
EIF5, ADA, ACP5, IL18, APOA1, OXTR, LAMA3, HSPA4, HOXA11, PDGFRA, OCLN, LYZ, PPIF, KIF15, CSRP2, SORT1, GREB1, SMC2, ACACA, ARL4C, H2BC5, H2BC9, TRIM63, LAMA4, APOE,
TCF4, NR1H3, HDC, ITPR1, SLC1A3, TLR2, DHCR7, TUBA4A, EREG, TUBB3, ALDH2, CAMTA1, HSPB2, MFAP5, IFI6, ST14, BMI1, FDPS, NPPA, WEE1, LAMB3, MTUS1, TNFRSF21, NQO2, CD86,
CASP1, TFAM, ASS1, NME1, TIPARP, RAB27B, PLAC8, GPX4, SFRP1, PRSS8, GFAP, TYR, PHLDA1, HERPUD1, ARC, F2, TUBB, BARD1, FBLN1, IER2, TMEM97, COX6A1, ANGPTL2, CENPU, XAF1,
SRPX, KLF5, MMP7, PTGER4, TOP1, GCH1, HMGB1, FGFR1, NOX1, SNAI2, C1S, POLA1, KLK2, CCNE2, HOPX, ATXN3, OAS1, ERBB3, ALDOC, GNAS, PPARGC1A, SULF2, PSRC1, MX1, ALOX5,
ADIPOQ, HOXD8, GPNMB, KCNA5, TYRP1, CAMK2B, CPE, CIDEA, SMOX, NCAPG, ABCD3, ALAD, NAT2, NDRG1, GEM, LCK, NR1D1, EEF1A2, COX6A2, CD52, GLB1, CDK5R1, LIMA1, ORC1, TSPAN8,
RRS1, CALM1, MYLK, PLK3, DUSP10, CD3E, ABHD11, SIAH2, PTPRO, MAP4, EFHD1, SNX10, BLNK, MIR638, GJB1, NHERF1, TPX2, NOL3, UCP3, PCK1, G6PC1, NCF2, PMP22, ADAM8, ADAM9,
UBE2L6, LTBP1, PPP2R2B, H1-2, HBP1, MIR21, PADI2, NDUFA1, BICD1, PDCD4, MAP2K6, CX3CL1, LTF, SELP, HSD17B4, JAK1, GAP43, SLPI, LTB, HSD17B11, STK17B, PLD1, ITGB3, FST, XPA,
BCAT1, TMEM45B, MRPL49, GSTM3, LEPR, GYS2, CA12, TMT1A, PIK3CA, GLI1, CSF1R, PF4, PHLDA3, PHLDA2, LIG1, PDGFB, MIR378A, FGF1, H6PD, COL6A2, DSC2, DHRS2, STEAP4, MEF2A, ZEB2,
DDIT4L, PTPRK, ADIPOR2, PKD1, ACAA1, UBD, UBA7, FABP7, SLC30A2, DEPTOR, MYH14, SPC25, CYP7B1, CD40, CCNG2, IL15, CDKN3, EGLN3, CYP26A1, REL, ATP2B1, PRKCE, MKNK2, HSD17B12, CCL8,
RBBP6, CASP10, THBS2, STK39, NFIC, CDC25B, CITED4, UAP1, HSPA4L, LPIN1, CYP11A1, CDCA7, PFKM, DIABLO, NAB2, C1QB, FADS2, EHHADH, MIR93, SCUBE2, MIR34B, DEDD, OPTN, GPC1, NID1,
DMBT1, PIK3R3, TOP2B, BCAR3, SDC1, TBX3, TGIF1, HSD3B2, PDE4B, CYBA, HES1, BECN1, CCNA1, IL6R, CD40LG, MIR663A, FSTL1, RBPMS, SRGN, CYP2D6, CNBP, IFI35, MMP15, CD3G, HBB,
MN1, PEMT, SATB1, AKR1C1, PROS1, RAD51C, LXN, RAC2, RAD23B, TNFRSF1B, TMEM54, CD8B, SYNGR3, GADD45B, FABP1, PRC1, IL12B, RBM24, PCP4, MFN2, PALM2AKAP2, PRDX1, DCXR, H2AZ1, H3-4,
PYGM, WSB1, PPP1R10, BLM, BGN, LTA, SLC38A2, RETN, MSMO1, PTPN1, CD74, MSH6, PHYH, EPOR, LOXL2, ATP6V1A, GAS1, ABHD3, SMTN, BMP5, FOXJ1, SMURF2, PIM3, TMSB15A, UGT2B17,
LMNA, PRKDC, NCOR1, IFIT1, MIR574, MIR142, TMSB4X, RFC4, SAA3P, FOXA1, IVNS1ABP, DGAT2, TNNT2, COL14A1, CCL11, NDUFS8, LTBP4, ELOVL1, ITGB6, DNAJB6, CALD1, CTSC, GAL, FIBIN, FBXO11,
CILP, DNAJB1, FMO1, S100A10, PFKFB3, NTS, IBSP, JAK3, CD81, G2E3, TNFAIP2, CHRNE, RGS5, PPL, SULT1E1, CD83, NFATC1, APOC1, CD59, TRAF2, SLC16A1, CASP4, NTRK1, CCL4, EXT1,
MAP3K12, PRRX1, RASSF4, SLBP, COX8A, HK2, NTF3, UCP1, FYN, RGS13, IGKC, KCNN4, TNS1, GRB2, EEF2K, ACSL5, VEGFC, CRABP1, KISS1, STEAP1, HSP90AB1, CDC42BPA, BMP4, HAL, HSD17B3,
CKAP2, P2RX7, PDZK1, SLC16A3, TFF3, CPS1, SULT2A1, RAB38, MIR155, MIR20B, SKP2, SLC20A1, GSTM2, CALB1, CLIC4, MT1E, ACTG2, ADORA2B, ANTXR1, CD3D, CAMP, SPINK1, PLEC, CSTA, AVPI1,
KRT23, GJA4, PTPRE, RHOBTB1, S1PR3, MMP13, PDK4, CES1, MCAM, NUCB2, CSK, THBD, SOCS2, LOX, ADIRF, CD82, FXYD3, MYL1, S100A1, PDLIM2, RBMS1, MOK, COX7A2L, FAM110C, E2F4,
ST6GALNAC5, PLAUR, NFIL3, PSMB9, CYP26B1, PRSS23, EFNB2, NGF, NCOA2, PHGDH, DAPK1, PER2, ITGA1, N4BP2L1, CD53, B4GALT1, FZD5, COX17, CHGA, ESM1, DLK1, HJURP, MAPKAPK2, PSAP, CD69,
SLC39A8, TUBB2A, GUSB, AKR1B10, HLA-G, EMX2, SHISA5, LMO2, HSD17B7, STAT6, SCNN1A, SLC22A3, ARRDC2, P4HA2, PTP4A1, FAM107B, COL2A1

Link: http://ctdbase.org/detail.go?type=disease&acc=MESH:D008325
